Organism: Homo sapiens
Source: Enrichr library Rummagene transcription factors
Set type: gene sets mined from supplementary tables of open-access papers
Resource: https://rummagene.com/

Genes (42):
- ZNF117 (zinc finger protein 117)
- ZNF490 (zinc finger protein 490)
- ZNF595 (zinc finger protein 595)
- ZNF664 (zinc finger protein 664)
- ZNF668 (zinc finger protein 668)
- ZNF672 (zinc finger protein 672)
- ZNF683 (zinc finger protein 683)
- ZNF687 (zinc finger protein 687)
- ZNF688 (zinc finger protein 688)
- ZNF689 (zinc finger protein 689)
- ZNF691 (zinc finger protein 691)
- ZNF692 (zinc finger protein 692)
- ZNF696 (zinc finger protein 696)
- ZNF7 (zinc finger protein 7)
- ZNF703 (zinc finger protein 703)
- ZNF704 (zinc finger protein 704)
- ZNF706 (zinc finger protein 706)
- ZNF707 (zinc finger protein 707)
- ZNF708 (zinc finger protein 708)
- ZNF710 (zinc finger protein 710)
- ZNF716 (zinc finger protein 716)
- ZNF718 (zinc finger protein 718)
- ZNF726 (zinc finger protein 726)
- ZNF728 (zinc finger protein 728)
- ZNF732 (zinc finger protein 732)
- ZNF740 (zinc finger protein 740)
- ZNF746 (zinc finger protein 746)
- ZNF76 (zinc finger protein 76)
- ZNF764 (zinc finger protein 764)
- ZNF768 (zinc finger protein 768)
- ZNF770 (zinc finger protein 770)
- ZNF771 (zinc finger protein 771)
- ZNF775 (zinc finger protein 775)
- ZNF777 (zinc finger protein 777)
- ZNF780A (zinc finger protein 780A)
- ZNF780B (zinc finger protein 780B)
- ZNF784 (zinc finger protein 784)
- ZNF786 (zinc finger protein 786)
- ZNF787 (zinc finger protein 787)
- ZNF804A (zinc finger protein 804A)
- ZNF878 (zinc finger protein 878)
- ZNF90 (zinc finger protein 90)

Set: PMC10350897-j biol-2022-0528-S1.pdf-193-ZNF660 ZNF660
Study: PMC10350897
